GO term: positive regulation of vesicle transport along microtubule
Species: Mus musculus
Database: Gene Ontology annotations
Description: Any process that activates or increases the frequency, rate or extent of vesicle transport along microtubule.
Identifier: GO:1901610
Synonyms: activation of microtubule-based vesicle localization; positive regulation of microtubule-based vesicle localization; up regulation of microtubule-based vesicle localization; up regulation of vesicle transport along microtubule; up-regulation of microtubule-based vesicle localization; up-regulation of vesicle transport along microtubule
Parent terms: is a positive regulation of intracellular transport; is a regulation of vesicle transport along microtubule
Regulates: positively regulates vesicle transport along microtubule
Child terms with annotated genes: positive regulation of anterograde dense core granule transport (3); positive regulation of retrograde dense core granule transport (1); positive regulation of anterograde synaptic vesicle transport (2)
Aspect: biological process
Evidence codes: IBA biological aspect of ancestor; IEA electronic annotation; IMP mutant phenotype; ISO sequence orthology

Genes annotated directly (1):
- Stk11 (serine/threonine kinase 11): involved in, IMP PMID:24643070; IBA; ISO; IEA

Further genes annotated to more specific terms (4):
- Borcs5 (BLOC-1 related complex subunit 5)
- Mecp2 (methyl CpG binding protein 2)
- Map2 (microtubule-associated protein 2)
- Trim46 (tripartite motif-containing 46)
